# histone H3K79 trimethyltransferase activity

Organism: Macaca mulatta
Source: Gene Ontology annotations
Aspect: molecular function
Evidence codes: IEA electronic annotation

Catalysis of the reaction: L-lysyl79-[histone H3] + 3 S-adenosyl-L-methionine = 3 H+ + N6,N6,N6-trimethyl-L-lysyl79-[histone H3] + 3 S-adenosyl-L-homocysteine. This reaction is the successive addition of up to three methyl group to the lysine residue at position 79 of the histone H3 protein, producing H3K79me3.

Genes annotated directly (1):
- DOT1L (DOT1 like histone lysine methyltransferase): enables, IEA

Identifier: GO:0140956
Synonyms: histone H3K79 trimethylase activity; histone lysine N-trimethyltransferase activity (H3-K79 specific); histone trimethylase activity (H3-K79 specific); histone trimethyltransferase activity (H3-K79 specific); histone-H3K79 trimethyltransferase activity
Parent terms: is a histone H3K79 methyltransferase activity
